Organism: Homo sapiens
Source: BloodGen3 blood transcription modules
Method: co-expression across 16 blood transcriptome conditions

Genes (23):
- ABCA1 (ATP binding cassette subfamily A member 1)
- ADGRE5 (adhesion G protein-coupled receptor E5)
- ANTXR2 (ANTXR cell adhesion molecule 2)
- ANXA11 (annexin A11)
- ARHGAP30 (Rho GTPase activating protein 30)
- CDC42SE1 (CDC42 small effector 1)
- DHRS9 (dehydrogenase/reductase 9)
- DNTTIP1 (deoxynucleotidyltransferase terminal interacting protein 1)
- H3-3B (H3.3 histone B)
- HTATIP2 (HIV-1 Tat interactive protein 2)
- LYRM1 (LYR motif containing 1)
- NIN (ninein)
- PISD (phosphatidylserine decarboxylase)
- PNPLA6 (patatin like domain 6, lysophospholipase)
- RCBTB2 (RCC1 and BTB domain containing protein 2)
- RERE (arginine-glutamic acid dipeptide repeats)
- RNASE2 (ribonuclease A family member 2)
- SCPEP1 (serine carboxypeptidase 1)
- TAGLN2 (transgelin 2)
- TP53INP1 (tumor protein p53 inducible nuclear protein 1)
- UIMC1 (ubiquitin interaction motif containing 1)
- VAMP3 (vesicle associated membrane protein 3)
- ZNF787 (zinc finger protein 787)

Module: M15.66
Module aggregate: A33
